Organism: Homo sapiens
Source: Harmonizome dataset WikiPathways Pathways
Set type: pathway

Genes (21):
- NR4A3 (nuclear receptor subfamily 4 group A member 3)
- ADAM10 (ADAM metallopeptidase domain 10)
- ANKRD1 (ankyrin repeat domain 1)
- CCN1 (cellular communication network factor 1)
- LOC100996668
- MYOG (myogenin)
- WDR1 (WD repeat domain 1)
- HBEGF (heparin binding EGF like growth factor)
- ATF3 (activating transcription factor 3)
- IL18 (interleukin 18)
- MSTN (myostatin)
- IFNG (interferon gamma)
- VEGFA (vascular endothelial growth factor A)
- JUND (JunD proto-oncogene, AP-1 transcription factor subunit)
- EIF4E (eukaryotic translation initiation factor 4E)
- EIF4EBP1 (eukaryotic translation initiation factor 4E binding protein 1)
- DUSP14 (dual specificity phosphatase 14)
- ZEB1 (zinc finger E-box binding homeobox 1)
- IFRD1 (interferon related developmental regulator 1)
- IL1R1 (interleukin 1 receptor type 1)
- IL1A (interleukin 1 alpha)

Set: Hypertrophy Model(Homo sapiens)
Link: http://www.wikipathways.org/instance/WP516_r71358
